Organism: Rattus norvegicus
Source: Rat Genome Database, Mammalian Phenotype annotations

Genes whose perturbation gives this phenotype (1):
- Atm (ATM serine/threonine kinase): PMID:27895165; PMID:28007901

Phenotype: abnormal ovarian folliculogenesis
atypical formation or failure to form the spherical ovum in the ovary
Identifier: MP:0001130
Synonyms: abnormal ovary folliculogenesis
Parent terms: is a abnormal ovarian follicle morphology
